Gene list: usp4
Species: Homo sapiens
Database: Harmonizome dataset GeneRIF Biological Term Annotations
Description: ubiquitin specific peptidase 4 (proto-oncogene). The protein encoded by this gene is a protease that deubiquitinates target proteins such as ADORA2A and TRIM21. The encoded protein shuttles between the nucleus and cytoplasm and is involved in maintaining operational fidelity in the endoplasmic reticulum. Three transcript variants encoding different isoforms have been found for this gene. [provided by RefSeq, Oct 2011] (NCBI Entrez Gene Database, 7375)
Set type: biological term
Association: gene-biological term associations from literature-supported statements describing functions of genes
Measurement: association by literature curation

Genes (14):
- TGFBR1 (transforming growth factor beta receptor 1)
- MST1 (macrophage stimulating 1)
- RIPK1 (receptor interacting serine/threonine kinase 1)
- TRAF6 (TNF receptor associated factor 6)
- USP4 (ubiquitin specific peptidase 4)
- PDPK1 (3-phosphoinositide dependent protein kinase 1)
- TNF (tumor necrosis factor)
- DAG1 (dystroglycan 1)
- NFKB1 (nuclear factor kappa B subunit 1)
- APEH (acylaminoacyl-peptide hydrolase)
- TRAF2 (TNF receptor associated factor 2)
- CYLD (CYLD lysine 63 deubiquitinase)
- RIGI (RNA sensor RIG-I)
- NR2C2 (nuclear receptor subfamily 2 group C member 2)
